Organism: Homo sapiens
Source: MSigDB 2026.2.Hs, GO cellular component

Members (465):
NPIPB3, PCID2, MAD1L1, LEMD3, UBE2I, ZMPSTE24, GPER1, ATP2A3, VPS4A, IFFO1, CALR3, CHMP4BP1, MVP, SCRN1, AAAS, OSBPL6, SYNE1, RGPD6, VRK2, MYO6, TXLNG, DST, ATF6, TEX2, FAM156B,
RIF1, GOLT1A, LMNB2, XPO4, PAFAH1B1, PLAAT1, NUP107, CHMP3, HUWE1, IST1, CPTP, SLC75A1, UBXN4, RAC2, MYOF, NUP62, H2BW1, CTDNEP1, ZC3HC1, ALOX5AP, SUN1, TMEM176B, OSBPL3, C9orf72, TOR1A,
BCHE, POLA1, GRK5, TMEM109, TNKS, ATP11B, AK9, MAJIN, SEH1L, RAB40B, DPY19L2, LBR, TOR4A, POM121B, HAX1, KLHDC2, NUP155, RANBP2, SORT1, TRIM27, DNAJC1, GABRB1, PAK5, BNIP3, CD38,
TMEM97, NUP98, TERB1, RGPD4, CHMP2A, DHX37, GNAZ, CDK4, INTS1, SPAG4, TAF3, NUP54, UNC50, CHMP1A, BOK, NLRP6, PTGDS, ERN1, ADRA1B, CDK2, PLAAT3, NPAP1, DPY19L2P2, MTMR6, TM7SF2,
MACO1, CMTM3, HMGA1, TNMD, S100A6, PCYT1A, IGF2R, CETN3, CENPF, RNF220, WTAP, TERB2, CPNE1, TMEM209, PRKG2, KDR, VAPA, INTS2, MAD2L1BP, MGST3, FAM111B, NUP214, KCNH1, CD2AP, HPN,
CHMP4A, GLE1, CASK, CALR, QRICH2, BANF1, NUP160, RETSAT, MINDY3, PTGER3, P2RX6, RANBP3, TFDP3, ANXA4, TMEM201, DHRS2, MX1, SLC30A1, OIT3, NUP88, SIGMAR1, EDNRB, CBX5, SPAST, MATR3,
NRXN1, TBC1D20, FAM156A, SIRT1, PLCB1, KPNB1, TOR3A, VPS4B, TNPO3, POM121, PCNA, NUCB2, ZBED1, TMEM120A, BRIP1, MYORG, LTC4S, CETN2, ROGDI, LMNTD1, ZNF354C, TMEM53, CHMP4B, ENO1, DNAJB14,
NUP153, RNF13, POLR2M, SREBF1, NXF1, PARP1, NUP50, NUP58, UGT2B28, GUCY2D, SEPHS1, SLC22A3, MTDH, TMCO5A, TMC6, LRRC59, INPP4A, DUX4, SNUPN, EIF5A, ANXA11, RTEL1, TRPC7, TMX4, GNAQ,
FANCL, TUBB, FAM169A, DNAJB2, TMEM33, CUEDC2, STAU2, PARP6, EI24, PTGS2, CERS2, BICD2, PSEN2, BAX, PLA2G4A, MGST2, BCL2L1, BROX, NSMF, TOR1AIP1, ITPRIP, NUP43, LMO7, CCND2, ATRAID,
ALOX5, RRP12, KPNA3, NDC1, NAPEPLD, IPO11, NUP42, FXR1, SPATA46, EBP, SMOX, ATP1B4, MAD2L1, XPOT, SLC52A3, DTL, NARF, NUP210L, SMAD3, ERBIN, GTF3C3, BCL2L10, IPO5, PRICKLE1, MAPK3,
EMD, XPO1, NRM, PLRG1, LMNTD2, LMNA, MLIP, CANX, DNASE1, CLK1, CHMP6, TMEM38B, CEMIP, NUP210, FZR1, PARP11, AQP1, PTGES, NEMP2, QSOX2, NAV3, SCGB1A1, POM121C, APP, TMEM18,
FAM209A, TMEM43, SETBP1, NOS1AP, AGPAT3, GHRHR, BCL2, SMPD4, RANGAP1, LEMD2, LPIN1, NUP188, DDX19B, CLIC1, EPC1, CENPV, GUCY2F, RYR2, TMC8, BNIP2, ATR, NPC1, CHMP2B, RAE1, RTN4,
TMEM120B, DTX2, AMBP, TOR2A, WDFY3, PSEN1, SUV39H1, NUP133, FAF1, TOR1AIP2, IRAG2, MNS1, ABCF1, DUSP2, ENY2, PRR14, SUN5, SYNE3, KPNA1, TNRC18, NUP85, ZNF383, INSR, EGFR, FAM209B,
LYPLA1, HABP4, PARP16, NELL1, IPO9, NXT2, CLGN, MX2, CNEP1R1, SUMO1, TET1, RGPD1, TOR1B, INTS5, MRTFA, RNF43, SYNE2, SNCA, STX1A, RGPD8, CHMP4C, TYRO3, PML, PGRMC2, CHMP5,
SEC13, CASC3, XPO7, CC2D1B, GRM5, GCH1, POM121L2, PLPP7, RNF180, IPO8, AKAP6, XPC, OTULINL, TMPO, KASH5, IL15RA, PAK1, NXT1, RTCB, C12orf43, ARL6IP6, MTOR, SDCBP, ITSN1, DES,
REPIN1, TMEM170A, TPR, MCM3AP, RANBP17, RAN, CHMP1B, CHMP7, CACYBP, PRKCZ, PHF20, NUP62CL, RBM15, SMAD1, IPO7, CBX3, AGPAT5, TNKS2, KPNA2, NUP35, NUTF2, MTMR8, DISP3, SYNE4, DHCR7,
RNF6, HLCS, CCND1, RANBP3L, NEMP1, TMEM147, NPIPA1, RBMX2, AHCTF1, RBM15B, PARP8, SPDYA, RGPD3, NR4A1, PHF11, CCNI, SENP2, SUN3, ZNF224, NUP37, GCHFR, CYBB, TREX1, DCTN1, OSBPL7,
GHDC, SORL1, SLC67A1, ADRA1A, SUN2, DMPK, PLPP6, NPR1, STX1B, ITPR1, IPO13, CSE1L, LRPPRC, PLA2G4C, OSBPL8, RGPD5, AGFG1, NOC4L, DNAJB12, CEPT1, RANBP1, TMEM38A, LMNB1, BNIP3L, BNIP1,
TMEM168, CLMN, NUP205, MTA1, GPX4, CCAR1, SHISA5, TRAPPC2B, EIF6, NUP93, IFI27, ANXA7, ABL1, ITPR3, RGPD2

Set: GOCC_NUCLEAR_ENVELOPE
nuclear envelope
Exact source: GO:0005635
